Organism: Rattus norvegicus
Source: Rat Genome Database disease ontology annotations
Evidence codes: ISO sequence orthology

Genes annotated directly (1):
- Aff4 (ALF transcription elongation factor 4): ISO from OMIM; ISO from ClinVar PMID:17576681

Disease: CHOPS Syndrome
This is a multiple congenital anomaly syndrome with delayed psychomotor development with intellectual disability, short stature, obesity, variable dysmorphic facial features (round face, proptosis, hypertelorism, thick eyebrows and hair, long eyelashes, short nose and downturned corners of the mouth), heart defects, increased chance of chronic lung disease, skeletal defects such as brachydactyly, gastroesophageal reflux.
Identifier: DOID:9006799
Synonyms: CHOPS; cognitive impairment, coarse facies, heart defects, obesity, pulmonary involvement, short stature, and skeletal dysplasia; Cognitive impairment-coarse facies-heart defects-obesity-pulmonary involvement-short stature-skeletal dysplasia syndrome
Parent terms: is a bone development disease; is a cognitive disorder; is a heart septal defect; is a syndrome; is a lung disease; is a Facies; is a Multiple Abnormalities; is a obesity
